# protein localization to nucleoplasm

Organism: Sus scrofa
Source: Gene Ontology annotations
Aspect: biological process
Evidence codes: IEA electronic annotation

A process in which a protein is transported to, or maintained in, a location within the nucleoplasm.

Genes annotated directly (2):
- NOP53 (NOP53 ribosome biogenesis factor): involved in, IEA
- FYRD1 (FYRN and FYRC domains INO80 complex interactor 1): involved in, IEA

Further genes annotated to more specific terms (1):
WRAP53

Identifier: GO:1990173
Synonyms: protein localisation to nucleoplasm
Parent terms: is a protein localization to nucleus
Child terms with annotated genes: protein localization to nuclear body (1)
